regulation of DNA metabolic process
Homo sapiens, Harmonizome dataset GO Biological Process Annotations 2025

Any process that modulates the frequency, rate or extent of the chemical reactions and pathways involving DNA. (Gene Ontology, GO_0051052)

Link: http://amigo.geneontology.org/amigo/term/GO:0051052
Set type: biological process
Association: gene-biological process associations from curated gene annotations
Measurement: association by literature curation

Genes (117):
- ABRAXAS1 (abraxas 1, BRCA1 A complex subunit)
- ACTL6A (actin like 6A)
- ACTR5 (actin related protein 5)
- ACTR8 (actin related protein 8)
- ACVRL1 (activin A receptor like type 1)
- ANKRD17 (ankyrin repeat domain 17)
- ATXN7 (ataxin 7)
- ATXN7L3 (ataxin 7 like 3)
- BABAM1 (BRISC and BRCA1 A complex member 1)
- BABAM2 (BRISC and BRCA1 A complex member 2)
- BARD1 (BRCA1 associated RING domain 1)
- BAZ1A (bromodomain adjacent to zinc finger domain 1A)
- BRCA1 (BRCA1 DNA repair associated)
- BRCC3 (BRCA1/BRCA2-containing complex subunit 3)
- CCNA2 (cyclin A2)
- CDK9 (cyclin dependent kinase 9)
- CHRAC1 (chromatin accessibility complex subunit 1)
- DSCC1 (DNA replication and sister chromatid cohesion 1)
- EHMT2 (euchromatic histone lysine methyltransferase 2)
- EID3 (EP300 interacting inhibitor of differentiation 3)
- ENY2 (ENY2 transcription and export complex 2 subunit)
- ESCO1 (establishment of sister chromatid cohesion N-acetyltransferase 1)
- ESCO2 (establishment of sister chromatid cohesion N-acetyltransferase 2)
- FBXO5 (F-box protein 5)
- GMNN (geminin DNA replication inhibitor)
- HDAC8 (histone deacetylase 8)
- HELB (DNA helicase B)
- IL7R (interleukin 7 receptor)
- ING4 (inhibitor of growth family member 4)
- ING5 (inhibitor of growth family member 5)
- INO80 (INO80 complex ATPase subunit)
- INO80B (INO80 complex subunit B)
- INO80C (INO80 complex subunit C)
- INO80D (INO80 complex subunit D)
- INO80E (INO80 complex subunit E)
- JADE1 (jade family PHD finger 1)
- JADE2 (jade family PHD finger 2)
- JADE3 (jade family PHD finger 3)
- KAT2A (lysine acetyltransferase 2A)
- KAT2B (lysine acetyltransferase 2B)
- KAT7 (lysine acetyltransferase 7)
- KPNA1 (karyopherin subunit alpha 1)
- KPNA2 (karyopherin subunit alpha 2)
- LMNA (lamin A/C)
- MCRS1 (microspherule protein 1)
- MEAF6 (MYST/Esa1 associated factor 6)
- MPV17 (mitochondrial inner membrane protein MPV17)
- MYC (MYC proto-oncogene, bHLH transcription factor)
- NFRKB (nuclear factor related to kappaB binding protein)
- NSMCE1 (NSE1 component of SMC5/6 complex)
- NSMCE2 (NSE2 SUMO ligase component of SMC5/6 complex)
- NSMCE3 (NSE3 component of SMC5/6 complex)
- NSMCE4A (NSE4A component of SMC5/6 complex)
- NUCKS1 (nuclear casein kinase and cyclin dependent kinase substrate 1)
- OBI1 (ORC ubiquitin ligase 1)
- ORC3 (origin recognition complex subunit 3)
- ORC5 (origin recognition complex subunit 5)
- PARG (poly(ADP-ribose) glycohydrolase)
- PDGFA (platelet derived growth factor subunit A)
- PHF13 (PHD finger protein 13)
- POLE3 (DNA polymerase epsilon 3, accessory subunit)
- POLH (DNA polymerase eta)
- RADX (RPA1 related single stranded DNA binding protein, X-linked)
- RBBP6 (RB binding protein 6, ubiquitin ligase)
- RUVBL1 (RuvB like AAA ATPase 1)
- RUVBL2 (RuvB like AAA ATPase 2)
- SF3B3 (splicing factor 3b subunit 3)
- SF3B5 (splicing factor 3b subunit 5)
- SGF29 (SAGA complex associated factor 29)
- SIRT7 (sirtuin 7)
- SLF1 (SMC5/6 complex localization factor 1)
- SLF2 (SMC5/6 complex localization factor 2)
- SMARCA5 (SNF2 related chromatin remodeling ATPase 5)
- SMARCAD1 (SNF2 related chromatin remodeling ATPase with DExD box 1)
- SMC3 (structural maintenance of chromosomes 3)
- SMC5 (structural maintenance of chromosomes 5)
- SMC6 (structural maintenance of chromosomes 6)
- SMG1 (SMG1 nonsense mediated mRNA decay associated PI3K related kinase)
- SMG5 (SMG5 nonsense mediated mRNA decay factor)
- SMG6 (SMG6 nonsense mediated mRNA decay factor)
- STOX1 (storkhead box 1)
- SUB1 (SUB1 regulator of transcription)
- SUPT20H (SPT20 homolog, SAGA complex component)
- SUPT3H (SPT3 homolog, SAGA and STAGA complex component)
- SUPT7L (SPT7 like, STAGA complex subunit gamma)
- TADA1 (transcriptional adaptor 1)
- TADA2B (transcriptional adaptor 2B)
- TADA3 (transcriptional adaptor 3)
- TAF10 (TATA-box binding protein associated factor 10)
- TAF12 (TATA-box binding protein associated factor 12)
- TAF2 (TATA-box binding protein associated factor 2)
- TAF4 (TATA-box binding protein associated factor 4)
- TAF5 (TATA-box binding protein associated factor 5)
- TAF5L (TATA-box binding protein associated factor 5 like)
- TAF6 (TATA-box binding protein associated factor 6)
- TAF6L (TATA-box binding protein associated factor 6 like)
- TAF7 (TATA-box binding protein associated factor 7)
- TAF9 (TATA-box binding protein associated factor 9)
- TERF2 (telomeric repeat binding factor 2)
- TERF2IP (TERF2 interacting protein)
- TFPT (TCF3 fusion partner)
- TOM1L1 (target of myb1 like 1 membrane trafficking protein)
- TRRAP (transformation/transcription domain associated protein)
- UBE2N (ubiquitin conjugating enzyme E2 N)
- UBE2V1 (ubiquitin conjugating enzyme E2 V1)
- UBE2V2 (ubiquitin conjugating enzyme E2 V2)
- UCHL5 (ubiquitin C-terminal hydrolase L5)
- UIMC1 (ubiquitin interaction motif containing 1)
- UPF1 (UPF1 RNA helicase and ATPase)
- USP1 (ubiquitin specific peptidase 1)
- USP22 (ubiquitin specific peptidase 22)
- USP37 (ubiquitin specific peptidase 37)
- XRCC5 (X-ray repair cross complementing 5)
- YLPM1 (YLP motif containing 1)
- YY1 (YY1 transcription factor)
- ZBTB38 (zinc finger and BTB domain containing 38)
- ZNF365 (zinc finger protein 365)
